axon ensheathment in central nervous system
Homo sapiens, Harmonizome dataset GO Biological Process Annotations 2023

The process in which a glial cell membrane closes around an axon in the central nervous system. This can be a myelinating or a non-myelinating neuron-glial interaction. (Gene Ontology, GO_0032291)

Link: http://amigo.geneontology.org/amigo/term/GO_0032291
Set type: biological process
Association: gene-biological process associations from curated gene annotations
Measurement: association by literature curation

Genes (8):
PLP1, SOX10, HES5, MYRF, B4GALT6, GPM6B, B4GALT5, CNTNAP1
